spermine
Homo sapiens, DSigDB

Evidence: PubChem bioassay activity

Targets (4):
- CYP1A2 (cytochrome P450 family 1 subfamily A member 2)
- CYP2C19 (cytochrome P450 family 2 subfamily C member 19): Potency 7.9433 uM
- DRD1 (dopamine receptor D1): Potency 4.6109 uM
- EHMT2 (euchromatic histone lysine methyltransferase 2): Potency 12.5893 uM
